Organism: Homo sapiens
Source: Gene Ontology annotations
Aspect: biological process
Evidence codes: IMP mutant phenotype

Genes annotated directly (2):
- BAG6 (BAG cochaperone 6): involved in, IMP PMID:26565908
- VCP (valosin containing protein): involved in, IMP PMID:26565908

GO term: endoplasmic reticulum stress-induced pre-emptive quality control
The response to endoplasimic reticulum stress in which nascent proteins are degraded by attenuation of their translocation into the ER followed by rerouting to the cytosol without cleavage of the signal peptide, and subsequent degradation by the proteasome.
Identifier: GO:0061857
Synonyms: ER pQC; ER stress-indiced pre-emptive quality control
Parent terms: is a response to endoplasmic reticulum stress
